Organism: Mus musculus
Source: MSigDB 2026.2.Mm, GO biological process

Members (5):
Cblb, Cd3e, Foxp3, Itch, Nr5a2

Set: GOBP_POSITIVE_REGULATION_OF_LYMPHOCYTE_ANERGY
positive regulation of lymphocyte anergy
Exact source: GO:0002913
